abnormal cerebellar cortex morphology
Rattus norvegicus, Rat Genome Database, Mammalian Phenotype annotations

any structural anomaly of the thin mantle of grey matter that covers the surface of each cerebral hemisphere, including the six layers of nerve cells and the nerve pathways that connect them; together, these regions are responsible for the processes of conscious thought, perception, emotion and memory as well as advanced motor function

Identifier: MP:0004097
Parent terms: is a abnormal cerebellum morphology
Child terms with annotated genes: abnormal cerebellum vermis morphology (1); abnormal cerebellar layer morphology (2)

Genes whose perturbation gives this phenotype (1):
- Ercc6 (ERCC excision repair 6, chromatin remodeling factor): PMID:31644904

Further genes annotated to more specific terms (3):
- Unc5c (unc-5 netrin receptor C)
- Slc9a6 (solute carrier family 9 member A6)
- Pclo (piccolo (presynaptic cytomatrix protein))
